GO term: ADP-ribosylglutamate-[protein] hydrolase activity
Species: Xenopus laevis
Database: Gene Ontology annotations
Description: Catalysis of the reaction: 5-O-(ADP-D-ribosyl)-L-glutamyl-[protein] + H2O = L-glutamyl-[protein] + ADP-D-ribose + H+.
Identifier: GO:0140293
Synonyms: ADP-ribosylglutamate hydrolase activity
Parent terms: is a hydrolase activity, hydrolyzing N-glycosyl compounds; is a catalytic activity, acting on a protein
Aspect: molecular function
Evidence codes: ISS sequence or structural similarity

Genes annotated directly (1):
- macrod2.S (MACRO domain containing 2 S homeolog): enables, ISS
